Organism: Homo sapiens
Source: Harmonizome dataset GO Molecular Function Annotations 2023
Set type: molecular function
Association: gene-molecular function associations from curated gene annotations
Measurement: association by literature curation

Genes (13):
ANXA6, CHRNA3, CHRNA4, CHRNA5, CHRNB1, CHRNB2, CHRNB4, CNGA3, CNGB1, GABRB1, GRIN1, P2RX2, ZACN

Gene set: ligand-gated channel activity
Catalysis of the transmembrane transfer of a solute by a channel that opens when a specific ligand has been bound by the channel complex or one of its constituent parts. (Gene Ontology, GO_0022834)
Link: http://amigo.geneontology.org/amigo/term/GO:0022834
